Set: Sacral agenesis
Species: Homo sapiens
Database: Enrichr library Rare Diseases AutoRIF ARCHS4 Predictions
Set type: genes associated with a disease
Resource: https://amp.pharm.mssm.edu/geneshot/

Genes (200):
ABL1, ACIN1, ACTN4, AGPAT3, AKT1, AKT1S1, ANAPC2, ANKRD52, AP3D1, APH1A, ARHGAP35, ARHGEF11, ATN1, ATXN2L, ATXN7L3, BAG6, BCAR1, BCL9L, BLTP2, BTBD2, CAMTA2, CAPN15, CAPNS1, CARM1, CCAR2,
CDC42BPB, CENPB, CEP170B, CERS2, CHERP, CIC, CLASRP, CLCN7, CLPTM1, CLUH, CNOT3, CPSF1, CPSF7, CSNK1G2, DCAF15, DHX37, DNM2, DVL1, DVL3, EEF2, EIF3B, EIF4G1, EPHB4, EPN1, ERF,
FAM168B, FBRS, FBRSL1, FBXL19, FLII, FOXP4, FURIN, GAK, GANAB, GATAD2A, GCN1, GIT1, GLYR1, GNB1, GNB2, GSK3A, GTF3C1, HCFC1, HDLBP, HIRA, HNRNPL, HNRNPUL1, INF2, INPPL1, INTS1,
IRAK1, IRF2BP1, KDM5C, KHSRP, KIF1C, KLF16, KMT2B, LENG8, LMNB2, LONP1, LRP5, MAFK, MAPKAPK2, MAZ, MED25, MGAT4B, MGRN1, MINK1, MLLT1, MOGS, MPRIP, MTA1, MXD4, MYH9, NACC1,
NCOR2, NDST1, NELFB, NEURL4, NFE2L1, NOP9, NPLOC4, NUCB1, NUMA1, OGFR, PBX2, PCNX3, PHRF1, PIEZO1, PKD1P1, PKN1, PLEKHM2, PLXNB2, PNPLA6, POLR2A, POM121, PPP1R12C, PPP1R9B, PPP6R1, PRKACA,
PRKCSH, PRPF19, PRPF8, PRR12, PRRC2A, PRRC2B, PTBP1, PTPA, PTPN23, RAB35, RAB5C, RAI1, RANGAP1, REXO1, RNF40, RP11-958N24.1, RPTOR, RUSF1, RXRA, SBF1, SCAF1, SCRIB, SDF4, SEC16A, SEC61A1,
SELENON, SENP3, SEPTIN9, SETD1A, SF1, SF3A2, SIN3B, SKI, SLC38A10, SLC4A2, SMG5, SNRNP70, SRCAP, SRRM2, STK11, STRN4, SUPT5H, SUPT6H, SYMPK, SZRD1, TAF15, TAOK2, TBC1D9B, TLE5, TMEM184B,
TMEM250, TMEM259, TMEM63B, TNRC18, TRAF7, TRIM28, U2AF2, UBE3C, UBTF, UPF1, USF2, USP19, WDR81, WDTC1, XAB2, ZC3H7B, ZDHHC5, ZDHHC8, ZMIZ2, ZNF592, ZNF598, ZNF768, ZNF777, ZNF865, ZSWIM8
